Organism: Homo sapiens
Source: Rat Genome Database disease ontology annotations
Evidence codes: IAGP association of genotype and phenotype

Genes annotated directly (1):
- SAG (S-antigen visual arrestin): IAGP from ClinVar; IAGP from OMIM; IAGP from ClinVar PMID:15234147; 3 more

Disease: Oguchi disease-1
A congenital stationary night blindness characterized by congenital static night blindness, a golden or gray-white discoloration of the fundus that disappears in the dark-adapted state and typically normal function of all other visual functions that has material basis in homozygous or compound heterozygous mutation in the SAG gene on chromosome 2q37.
Identifier: DOID:0110712
Synonyms: congenital stationary night blindness Oguchi type 1; CSNBO1
Parent terms: is a congenital stationary night blindness; is a autosomal recessive disease
